# Klf2 (Kruppel-like transcription factor 2 (lung))

Organism: Mus musculus
Source: TFLink, small-scale evidence

Targets (4):
- Pparg (peroxisome proliferator activated receptor gamma): inferred by curator [TRRUST]; PMID 12426306, 29087512
- Sell (selectin, lymphocyte): inferred by curator [TRRUST]; PMID 19041738, 29087512
- Thbd (thrombomodulin): inferred by curator [TRRUST]; PMID 29087512, 19661484
- Reln (reelin): inferred by curator [TRRUST]; PMID 29087512, 21530336
